Disease: autosomal dominant keratitis-ichthyosis-deafness syndrome
Species: Mus musculus
Database: Alliance of Genome Resources disease annotations
Description: A syndrome characterized by congenital deafness, keratopachydermia and constrictions of fingers and toes that has material basis in heterozygous mutation in the GJB2 gene on chromosome 13q.
Identifier: DOID:0060871
Synonyms: AUTOSOMAL DOMINANT KERATITIS-ICHTHYOSIS-HEARING LOSS SYNDROME; autosomal dominant KID syndrome; keratitis, ichthyosis, and deafness (KID) syndrome; KID syndrome
Parent terms: is a autosomal dominant keratitis; is a Keratitis-Ichthyosis-Deafness Syndrome
Evidence codes: IEA electronic annotation; TAS traceable author statement

Associated genes (1):
- Gjb2 (gap junction protein, beta 2): implicated, TAS (Gjb2<tm2.2Kwi>) PMID:20926451 | implicated via orthology, IEA based on GJB2 (Hsa)
